# negative regulation of amyloid fibril formation

Organism: Rattus norvegicus
Source: Gene Ontology annotations
Aspect: biological process
Evidence codes: IEA electronic annotation; ISO sequence orthology; ISS sequence or structural similarity

Any process that stops, prevents or reduces the frequency, rate or extent of amyloid fibril formation.

Genes annotated directly (3):
- Apoe (apolipoprotein E): involved in, ISS; ISO
- Clu (clusterin): involved in, ISS; ISO
- Mir31 (microRNA 31): acts upstream of, ISO

Genes annotated directly: involved in, IEA; ISO (4):
- Cryab (crystallin, alpha B)
- Pfdn4 (prefoldin subunit 4)
- Pfdn5 (prefoldin subunit 5)
- Pfdn6 (prefoldin subunit 6)

Genes annotated directly: involved in, ISO (5):
Pfdn2, Hspg2, Ldlr, Trem2, Pfdn1

Identifier: GO:1905907
Synonyms: down regulation of amyloid fibril formation; down-regulation of amyloid fibril formation; downregulation of amyloid fibril formation
Parent terms: is a negative regulation of protein metabolic process; is a negative regulation of supramolecular fiber organization; is a regulation of amyloid fibril formation
Regulates: negatively regulates amyloid fibril formation
